impulse control disorder
Homo sapiens, Alliance of Genome Resources disease annotations

A disease of mental health that involves a failure to resist an impulsive act or behaviour that may be harmful to self or others.

Identifier: DOID:10937
Synonyms: disruptive, impulse control, and conduct disorders
Parent terms: is a disease of mental health
Child terms with annotated genes: trichotillomania (2); Brunner syndrome (1); pathological gambling (3); intermittent explosive disorder (1)
Evidence codes: IAGP association of genotype and phenotype; IDA direct assay

Associated genes (2):
- OXTR (oxytocin receptor): implicated, IAGP PMID:22008269; IAGP PMID:26250573
- PRL (prolactin): implicated, IDA PMID:2720017

Further genes annotated to more specific terms (6):
COMT, DRD4, HOXB8, HTR2A, MAOA, SLITRK1
